GO0007283 spermatogenesis
Mus musculus, miEAA, miRWalk GO mature

microRNAs (50):
mmu-miR-149-5p, mmu-miR-17-5p, mmu-miR-106b-5p, mmu-miR-324-3p, mmu-miR-340-5p, mmu-miR-93-5p, mmu-miR-122-5p, mmu-miR-7b-5p, mmu-miR-146a-5p, mmu-miR-29b-3p, mmu-miR-466h-5p, mmu-miR-541-5p, mmu-miR-195a-5p, mmu-miR-223-3p, mmu-miR-29c-3p, mmu-miR-494-3p, mmu-miR-34a-5p, mmu-miR-362-5p, mmu-miR-125b-5p, mmu-let-7b-5p, mmu-miR-181a-5p, mmu-miR-96-5p, mmu-miR-222-3p, mmu-miR-1a-3p, mmu-miR-18a-5p,
mmu-miR-15a-5p, mmu-miR-449a-5p, mmu-miR-29a-3p, mmu-miR-297a-5p, mmu-miR-10a-5p, mmu-miR-199a-5p, mmu-miR-9-5p, mmu-miR-34b-5p, mmu-miR-503-5p, mmu-miR-136-5p, mmu-miR-30e-5p, mmu-miR-124-3p, mmu-miR-24-3p, mmu-miR-221-3p, mmu-miR-21a-5p, mmu-miR-425-5p, mmu-miR-196a-5p, mmu-miR-26a-5p, mmu-miR-19b-3p, mmu-miR-324-5p, mmu-miR-301b-3p, mmu-miR-326-3p, mmu-miR-758-3p, mmu-miR-145a-5p, mmu-miR-16-5p
